Haemophilus influenzae 86-028NP: curated Gene Ontology annotations
Source: UniProt-GOA
Evidence codes: EXP inferred from experiment; IDA direct assay; IMP mutant phenotype; ISS sequence or structural similarity

glycerol metabolic process (biological process, GO:0006071)
- glpK (Glycerol kinase): involved in, ISS

RNA nuclease activity (molecular function, GO:0004540)
- vapC1 (Ribonuclease VapC1): enables, IDA PMID:17496075

UDP-N-acetylglucosamine 1-carboxyvinyltransferase activity (molecular function, GO:0008760)
- murA (UDP-N-acetylglucosamine 1-carboxyvinyltransferase): enables, IMP PMID:23462005

glycerol kinase activity (molecular function, GO:0004370)
- glpK: enables, ISS

transaldolase activity (molecular function, GO:0004801)
- tal (Transaldolase): enables, ISS

cell outer membrane (cellular component, GO:0009279)
- tbpB (Transferrin-binding protein B): located in, EXP PMID:28620585

cell surface (cellular component, GO:0009986)
- tbpB: located in, EXP PMID:28620585

cytoplasm (cellular component, GO:0005737)
- sdhE (FAD assembly factor SdhE): located in, ISS

plasma membrane (cellular component, GO:0005886)
- corA (Magnesium transport protein CorA): located in, ISS
